Curated Gene Ontology annotations of one organism
Evidence codes: ISS sequence or structural similarity

activation of plasma proteins involved in acute inflammatory response (biological process, GO:0002541)
- Q6B3N6 (Tissue factor): involved in, ISS

cellular response to UV-A (biological process, GO:0071492)
- TIMP1 (Metalloproteinase inhibitor 1): involved in, ISS

hormone biosynthetic process (biological process, GO:0042446)
- CYP17A1 (Steroid 17-alpha-hydroxylase/17,20 lyase): involved in, ISS

negative regulation of catalytic activity (biological process, GO:0043086)
- TIMP1: involved in, ISS

negative regulation of endopeptidase activity (biological process, GO:0010951)
- TIMP1: involved in, ISS

positive regulation of TOR signaling (biological process, GO:0032008)
- Q6B3N6: involved in, ISS

positive regulation of angiogenesis (biological process, GO:0045766)
- Q6B3N6: involved in, ISS

positive regulation of cell population proliferation (biological process, GO:0008284)
- TIMP1: involved in, ISS

positive regulation of endothelial cell apoptotic process (biological process, GO:2000353)
- Q6B3N6: involved in, ISS

positive regulation of endothelial cell proliferation (biological process, GO:0001938)
- Q6B3N6: involved in, ISS

positive regulation of platelet-derived growth factor receptor signaling pathway (biological process, GO:0010641)
- Q6B3N6: involved in, ISS

progesterone metabolic process (biological process, GO:0042448)
- CYP17A1: involved in, ISS

regulation of integrin-mediated signaling pathway (biological process, GO:2001044)
- TIMP1: involved in, ISS

steroid metabolic process (biological process, GO:0008202)
- CYP17A1: involved in, ISS

cytokine activity (molecular function, GO:0005125)
- TIMP1: enables, ISS

heme binding (molecular function, GO:0020037)
- CYP17A1: enables, ISS

metalloendopeptidase inhibitor activity (molecular function, GO:0008191)
- TIMP1: enables, ISS

phospholipid binding (molecular function, GO:0005543)
- Q6B3N6: enables, ISS

steroid 17-alpha-monooxygenase activity (molecular function, GO:0004508)
- CYP17A1: enables, ISS

cell surface (cellular component, GO:0009986)
- Q6B3N6: located in, ISS

endoplasmic reticulum membrane (cellular component, GO:0005789)
- CYP17A1: located in, ISS

extracellular matrix (cellular component, GO:0031012)
- Q6B3N6: located in, ISS

extracellular region (cellular component, GO:0005576)
- TIMP1: located in, ISS
- Q6B3N6: located in, ISS
- PLAU (Urokinase-type plasminogen activator): located in, ISS

plasma membrane (cellular component, GO:0005886)
- ITGA2B (Integrin alpha-IIb): located in, ISS

Organism: Papio cynocephalus
